GO term: cellular response to indole-3-methanol
Species: Bos taurus
Database: Gene Ontology annotations
Description: Any process that results in a change in state or activity of a cell (in terms of movement, secretion, enzyme production, gene expression, etc.) as a result of an indole-3-methanol stimulus.
Identifier: GO:0071681
Synonyms: cellular response to indole-3-carbinol
Parent terms: is a response to indole-3-methanol; is a cellular response to alcohol; is a cellular response to nitrogen compound
Aspect: biological process
Evidence codes: IEA electronic annotation; ISS sequence or structural similarity

Genes annotated directly (4):
- BRCA1 (BRCA1 DNA repair associated): involved in, IEA
- CDH1 (cadherin 1): involved in, IEA
- CTNNB1 (catenin beta 1): involved in, ISS
- JUP (junction plakoglobin): involved in, IEA
